Lead Poisoning
Homo sapiens, Rat Genome Database disease ontology annotations

Poisoning that results from chronic or acute ingestion, injection, inhalation, or skin absorption of LEAD or lead compounds.

Identifier: DOID:9008914
Synonyms: Lead Poisonings
Parent terms: is a Poisoning
Child terms with annotated genes: Nervous System Lead Poisoning (3)
Evidence codes: EXP inferred from experiment; IEP expression pattern; ISO sequence orthology

Genes annotated directly (11):
- ALAD (aminolevulinate dehydratase): EXP from CTD PMID:21396434; ISO PMID:16597373; ISO PMID:19647414
- GLUL (glutamate-ammonia ligase): ISO PMID:29457680
- HFE (homeostatic iron regulator): EXP from CTD PMID:20659343
- MMP9 (matrix metallopeptidase 9): EXP from CTD PMID:16700817
- MT4 (metallothionein 4): EXP from CTD PMID:19921116
- NQO1 (NAD(P)H quinone dehydrogenase 1): treatment, ISO PMID:28178683
- QDPR (quinoid dihydropteridine reductase): ISO PMID:2359144
- RYR1 (ryanodine receptor 1): IEP PMID:30661027
- VDR (vitamin D receptor): EXP from CTD PMID:20692022
- XPO5 (exportin 5): EXP from CTD PMID:28042866
- XRCC3 (X-ray repair cross complementing 3): EXP from CTD PMID:23803535

Further genes annotated to more specific terms (2):
EP300, SLC6A1
